Human papillomavirus - 5b: curated Gene Ontology annotations
Source: UniProt-GOA
Evidence codes: ISS sequence or structural similarity

host cell cytoplasm (cellular component, GO:0030430)
- E4 (Protein E4): located in, ISS

host cell nucleus (cellular component, GO:0042025)
- E4: located in, ISS
